Organism: Homo sapiens
Source: ChEA3 tissue library, lung
Content: genes co-expressed with the factor in samples of this tissue

Co-expressed genes (300):
MTHFD2P1, SCUBE1, EFR3B, HMGN1P14, GPATCH2, LRRC37A, KLLN, SULT1A1, FGF18, CPEB1, GPR35, FGF8, GPLD1, CELF4, GPR85, BCDIN3D, RP5-994D16.11, DCUN1D3, ZNF333, SLC30A7, SUZ12P1, RP11-43P5.1, SLC4A1, DPP6, EMX2,
PGBD4, CNR2, DAW1, ZNF268, RP11-113I24.1, CCNC, RP11-354K4.1, BAG4, MYOG, GRM3, ABC7-42418200C9.1, TRIM72, USF1, KCNJ3, RP11-93O17.2, PTGIR, SENP2, ZNF66, FBXL17, ZSWIM1, AC083899.1, FMR1, SLC25A48, PCDHB1, ERCC4,
KIAA1210, SERAC1, AC073055.2, SYT14, FAM110B, PAX5, PPIL6, CNKSR2, PDGFA, TIMM50, TOX4, RP11-473P24.2, GCM1, TNFRSF13C, CTD-2369P2.10, TIAL1, FAM234B, ANKS1B, RPS3AP46, RP11-503N18.5, ZNF652, LLNLF-187D8.1, CACNG2, RPGRIP1, WNT3,
MARVELD3, SLC26A4, SDC3, ACVR2A, AMER3, TTC39C, DR1, RSRC1, AC091493.1, PPARA, CYCSP35, HAUS5, CHST5, NMD3, FAM76A, PAK3, RNASEH2B, MDGA2, CELF5, U2AF1L4, ALG14, MON1B, PCNX2, ARID3A, PPM1N,
TRIM41, DPF3, ENPP1, KXD1, ICA1L, OPRK1, ADNP, ACVR2B, ZNF284, ZNF100, CDKL1, RP11-451G4.2, BPNT1, RP11-334E6.2, AL513523.1, AL513523.2, FADS3, KLHL30, ZNF546, MIA2, AHDC1, RHD, PCDHGB6, SLC60A2P1, ZNF570,
ZNF70, SRGAP2B, ELAVL3, PDE11A, RPS2P45, SLC2A4, UBTFL9, NIFKP4, TCEANC, NKX3-1, PRCP, PRLHR, ANKS4B, FBXO48, NTNG1, GRIN2A, SFI1, BROX, C10orf67, FOXB1, CTSLP2, ANKRD13D, RNF150, RND2, ATP7A,
CTD-2062F14.2, RAD52, SYCP3, TRPM4, MIGA1, OSBPL6, HINT3, DNASE1, ZNF280B, NLGN3, TRIM45, BAP1, CCNDBP1, NEUROD1, ADH6, LYPD4, NR6A1, ZNF286B, SPMIP5, CSF2RA, RAD51C, MEMO1, METTL16, AP1M1, FKBP9P1,
PIGX, KIF3B, DSTNP1, AC000367.1, MYH7B, RALYL, TCEANC2, KBTBD7, LGI1, ZNF414, ZNF483, OR5H1, PCDH9, USP49, CAMK2B, LRRC4C, MARVELD2, MOGAT3, RPLP0P2, HSP90AB7P, KLF2P4, H2BC26, ZNF778, MIR1915HG, SPATA17,
ZNF320, ZNHIT1, MSX1, MIMS1, BTBD9, SEC63P2, COA6, ZNF527, CDH4, SLC17A8, TRIM59, CADPS, GABBR2, NOX4, SIX3, ARIH1, MS4A10, RBM22P2, SYT12, EBF1, ASAP1, PRKN, GDPGP1, COMMD4, RP1-34L19.1,
TWIST1, MAPKBP1, RAD54L2, KANK1, NKAP, NOVA1, SHOX, THRB, IBA57, BCL10, OR4A4P, SLITRK1, CRPPA, AC073072.6, C1DP3, VAMP2, NPFFR1, CACNA1A, CDKAL1, VDAC1P8, ROR1, CT55, GCNT4, DAAM1, SRCIN1,
ZNF492, TMPRSS11B, FAM184B, RP4-569D19.5, C3orf70, PARD6B, ZNF285, FGF12, SCLY, SPATA4, KIN, SIAE, METTL9, MS4A2, WIPF3, ARHGAP44, RSKR, DCLRE1C, KCNMB1, NOS1AP, IL1RAPL1, LILRA5, FANCD2, PSPN, SHROOM1,
LTB4R, RP11-628J14.1, HAGH, RAB30, KB-1980E6.2, PIAS2, NUGGC, TIPE1, AFMID, PPIAL4G, MRPS23, ZNF299P, PDZD7, TMEM41A, ABC9-43961700F1.1, SLC25A45, GPALPP1, MYO9A, USP27X, FEM1A, KRTAP6-3, ZNF969P, COL19A1, STXBP4, PDYN

Transcription factor: ZNF578 (zinc finger protein 578)
